# Nampt-IN-3

Organism: Homo sapiens
Source: Probes & Drugs

Targets (5):
- HDAC1 (histone deacetylase 1): biochemical pActivity 7.44
- HDAC2 (histone deacetylase 2): biochemical pActivity 7.12
- HDAC3 (histone deacetylase 3): cellular pActivity 5.73
- NAMPT (nicotinamide phosphoribosyltransferase): biochemical pActivity 7.51
- NCOR1 (nuclear receptor corepressor 1): cellular pActivity 5.73
